Photoreceptor Cells
Homo sapiens, Enrichr library PanglaoDB Augmented 2021

Set type: marker genes of a cell type
Resource: https://panglaodb.se/

Genes (149):
C11orf87, CNTNAP5, TMEM130, SPHKAP, FRMD3, TCEAL5, PROX1, CRX, HTR5A, SCN1A, PDE6G, GRM5, NLK, GABRG2, CNTN2, ELAVL3, SLITRK1, ST8SIA3, SLC17A6, CABP5, RNPC3, B3GALT2, PCDH15, CHGA, CTNNA2,
GLS, CACNG3, TNR, SCN3B, SCG3, STRIP2, CNTNAP2, SVOP, ADCYAP1R1, NEUROD4, AP3B2, OTX2, CDH20, VWC2L, NRXN1, CPLX3, ATP1B2, STMN4, AMPH, RD3L, NR2E3, SLC24A2, ASTN1, ADAMTS5, SYP,
SGIP1, SAG, MAGI2, NDNF, HSPA12A, KCNA4, CACNA2D3, OLFM3, SV2B, KIF1B, AMER2, QPCT, CNTN4, SRRM4, TCEAL6, NAPB, GRIA1, TRPM3, VSTM2A, KCNMA1, VSTM2B, TRNP1, DUSP26, GABRA1, CADM2,
ZDHHC22, STX3, PPFIA2, SEBOX, SNAP25, GNG13, FRRS1L, LIN7A, PAK5, KCNJ9, LSAMP, ARHGEF9, CCDC136, NTNG1, GRM1, GAD2, CADPS, AMER3, SCRT1, OPCML, PCBP3, RS1, KCNC1, SLC1A2, CELF4,
PCP2, UNC79, HCN1, RHO, GDAP1L1, NCAM1, SYNE1, ACTL6B, VSX2, RBFOX1, CA10, RAB3C, SNAP91, SYT4, RNF152, MMD2, ATCAY, SYNPR, NEFM, CACNA1B, PCSK2, GNB3, SCN2A, PTPN5, ISL1,
GPR179, GRIA2, TPBG, NRL, SEZ6L, ZNF536, ATP2B3, TMEM196, GRM6, LRTM1, FAM135B, PDC, ADGRB3, CACNA2D4, PRKCA, GRIA4, RCVRN, ROM1, STMN2, NTRK3, RGS8, CLVS2, PAK3, CELF3
